# NONMMUG012038

Organism: Mus musculus
Source: miEAA, NPInter mature

microRNAs (3):
- mmu-miR-217-5p
- mmu-miR-590-5p
- mmu-miR-218-5p
